Organism: Homo sapiens
Source: Enrichr library DisGeNET
Set type: genes associated with a disease
Resource: https://www.disgenet.org

Genes (19):
CASP1, CCR9, CXCL8, DCLRE1C, GORASP1, HLA-DRB1, IL1A, IL1B, IL4, LEPR, MIF, PTPN11, RBM45, RELA, SPARC, STAT3, SYT1, TNF, WNK1

Gene set: Amebic colitis
